Organism: Homo sapiens
Source: miEAA, NPInter mature

microRNAs (13):
hsa-miR-1237-3p, hsa-miR-181a-2-3p, hsa-miR-345-5p, hsa-miR-379-3p, hsa-miR-380-3p, hsa-miR-411-3p, hsa-miR-425-3p, hsa-miR-4276, hsa-miR-516a-3p, hsa-miR-516b-3p, hsa-miR-571, hsa-miR-576-3p, hsa-miR-592

microRNA set: RABGEF1
